Organism: Homo sapiens
Source: Orphanet rare diseases and associated genes

Associated genes (1):
- KCNE2 (potassium voltage-gated channel subfamily E regulatory subunit 2): disease-causing germline mutation(s) (loss of function), PMID:20301308 PMID:24093767

Disease: KCNE2-related isolated congenital long QT syndrome
Identifier: ORPHA:727178
Parent terms: is a Isolated congenital long QT syndrome
